RIP2 messenger RNA (RIP2 mRNA)
Therapeutic Target Database, clinical trial target

Gene: RIPK2
Synonyms: UNQ277/PRO314/PRO34092 (mRNA); Tyrosine-protein kinase RIPK2 (mRNA); Receptor-interacting serine/threonine-protein kinase 2 (mRNA); Receptor-interacting protein 2 (mRNA); RIP2 (mRNA); RIP-like-interacting CLARP kinase (mRNA); RIP-2 (mRNA); RICK (mRNA); CARDIAK (mRNA); CARD-containing interleukin-1 beta-converting enzyme-associated kinase (mRNA); CARD-containing IL-1 beta ICE-kinase (mRNA)
Class: mRNA target
EC number: EC 2.7.11.1
Function: Upon stimulation by bacterial peptidoglycans, NOD1 and NOD2 are activated, oligomerize and recruit RIPK2 through CARD-CARD domains. Contributes to the tyrosine phosphorylation of the guanine exchange factor ARHGEF2 through Src tyrosine kinase leading to NF-kappaB activation by NOD2. Once recruited, RIPK2 autophosphorylates and undergoes 'Lys-63'-linked polyubiquitination by E3 ubiquitin ligases XIAP, BIRC2 and BIRC3. The polyubiquitinated protein mediates the recruitment of MAP3K7/TAK1 to IKBKG/NEMO and induces 'Lys-63'-linked polyubiquitination of IKBKG/NEMO and subsequent activation of IKBKB/IKKB. In turn, NF-kappa-B is released from NF-kappa-B inhibitors and translocates into the nucleus where it activates the transcription of hundreds of genes involved in immune response, growth control, or protection against apoptosis. Plays also a role during engagement of the T-cell receptor (TCR) in promoting BCL10 phosphorylation and subsequent NF-kappa-B activation. Serine/threonine/tyrosine kinase that plays an essential role in modulation of innate and adaptive immune responses.

Drugs by highest clinical status
Phase 1: ISIS-CRP (inhibitor)
Investigative: ISIS 104258; ISIS 104254; ISIS 104211; ISIS 104257; ISIS 104256; ISIS 104255; ISIS 104253; Src kinase inhibitor I (inhibitor); NM-PP1 (inhibitor)
